# cellular response to decreased oxygen levels (GO:0036294)

Organism: Mus musculus
Source: miEAA, GO Annotations indirect mature

microRNAs (54):
- mmu-let-7b-5p
- mmu-miR-101a-3p
- mmu-miR-122-5p
- mmu-miR-144-3p
- mmu-miR-148a-3p
- mmu-miR-149-5p
- mmu-miR-150-5p
- mmu-miR-152-3p
- mmu-miR-155-5p
- mmu-miR-17-5p
- mmu-miR-181a-5p
- mmu-miR-182-5p
- mmu-miR-18a-5p
- mmu-miR-199a-3p
- mmu-miR-19a-3p
- mmu-miR-19b-3p
- mmu-miR-205-5p
- mmu-miR-20a-5p
- mmu-miR-214-3p
- mmu-miR-216a-5p
- mmu-miR-217-5p
- mmu-miR-21a-5p
- mmu-miR-23a-5p
- mmu-miR-26a-5p
- mmu-miR-26b-5p
- mmu-miR-297a-5p
- mmu-miR-29b-1-5p
- mmu-miR-301a-3p
- mmu-miR-301b-3p
- mmu-miR-30e-5p
- mmu-miR-335-3p
- mmu-miR-342-5p
- mmu-miR-344d-3p
- mmu-miR-344e-3p
- mmu-miR-3473a
- mmu-miR-362-5p
- mmu-miR-365-3p
- mmu-miR-369-3p
- mmu-miR-374b-5p
- mmu-miR-410-3p
- mmu-miR-425-5p
- mmu-miR-466f-5p
- mmu-miR-466h-5p
- mmu-miR-466j
- mmu-miR-466m-5p
- mmu-miR-466q
- mmu-miR-486a-5p
- mmu-miR-494-3p
- mmu-miR-499-5p
- mmu-miR-568
- mmu-miR-669m-5p
- mmu-miR-687
- mmu-miR-696
- mmu-miR-709
